# inositol pentakisphosphate kinase activity

Organism: Saccharomyces cerevisiae S288C
Source: Gene Ontology annotations
Aspect: molecular function
Evidence codes: RCA reviewed computational analysis

Catalysis of the reaction: inositol pentakisphosphate + ATP = inositol hexakisphosphate + ADP + H+.

Genes annotated directly (2):
- ARG82 (inositol polyphosphate multikinase): enables, RCA (part of inositol phosphate biosynthetic process; occurs in cytosol; has input myo-inositol 1,3,4,5,6-pentakisphosphate; has input ATP(4-); has output 1D-myo-inositol bis(diphosphate) tetrakisphosphate)
- KCS1 (inositol polyphosphate kinase KCS1): enables, RCA (part of inositol phosphate biosynthetic process; occurs in cytosol; has input myo-inositol 1,3,4,5,6-pentakisphosphate; has input ATP(4-); has output 1D-myo-inositol bis(diphosphate) tetrakisphosphate)

Further genes annotated to more specific terms (1):
IPK1

Identifier: GO:0120517
Parent terms: is a phosphotransferase activity, alcohol group as acceptor; is a inositol phosphate kinase activity
Child terms with annotated genes: inositol-1,3,4,5,6-pentakisphosphate 2-kinase activity (1)
